GO term: cargo adaptor activity
Species: Canis lupus familiaris
Database: Gene Ontology annotations
Description: Binding directly to the structural scaffolding elements of a vesicle coat (such as clathrin or COPII), and bridging the membrane, cargo receptor, and membrane deformation machinery.
Identifier: GO:0140312
Parent terms: is a protein-macromolecule adaptor activity
Child terms with annotated genes: clathrin-cargo adaptor activity (17)
Aspect: molecular function
Evidence codes: IBA biological aspect of ancestor; IEA electronic annotation

Genes annotated directly (8):
- A0A8I3PJ22: contributes to, IBA
- AP4E1 (adaptor related protein complex 4 subunit epsilon 1): enables, IBA
- COG3 (component of oligomeric golgi complex 3): enables, IBA
- GGA3 (golgi associated, gamma adaptin ear containing, ARF binding protein 3): enables, IEA
- GOLPH3 (golgi phosphoprotein 3): enables, IBA
- GOLPH3L (golgi phosphoprotein 3 like): enables, IBA; IEA
- STON1 (stonin 1): enables, IEA
- VPS35 (VPS35 retromer complex component): contributes to, IBA

Further genes annotated to more specific terms (16):
AP3M2, AP3M1, AP1G2, AP4M1, HIP1, AP2M1, AP2A2, HIP1R, AP2A1, AP2B1, AP1S1, AP1S2, DAB2, LOC119868747, LDLRAP1, AP1M2
